cellular response to nitrogen starvation
Canis lupus familiaris, Gene Ontology annotations

Any process that results in a change in state or activity of a cell (in terms of movement, secretion, enzyme production, gene expression, etc.) as a result of deprivation of nitrogen.

Identifier: GO:0006995
Parent terms: is a cellular response to starvation; is a cellular response to nitrogen levels
Aspect: biological process
Evidence codes: IBA biological aspect of ancestor; IEA electronic annotation

Genes annotated directly (7):
- A0A8I3N7J8: involved in, IBA
- ATG5 (autophagy related 5): involved in, IBA; IEA
- ATG7 (autophagy related 7): involved in, IEA
- BECN1 (beclin 1): involved in, IEA
- BECN2 (beclin 2): involved in, IBA; IEA
- GABARAP (GABA type A receptor-associated protein): involved in, IBA
- MAP1LC3C (microtubule associated protein 1 light chain 3 gamma): involved in, IBA
